Set: LINC02862
Species: Homo sapiens
Database: Enrichr library lncHUB lncRNA Co-Expression
Set type: genes whose expression correlates most with the named gene across public RNA-seq samples
Resource: https://amp.pharm.mssm.edu/lnchub/

Genes (100):
ABHD12, ACER2, ACOX1, ACOXL, ACSM6, ADAM10, ADIRF, ANKRD65, ARHGAP23, ASCC2, ATP1A4, BCAT2, BICDL2, BPGM, CCR7, CHMP4B, CLDN4, CNGA1, CYP4B1, CYP4F22, ELOVL1, ENTPD3, EPOP, EVPL, FABP3,
GALNT1, GDPD3, GNL3, GRHL1, GRHL3, GSTM1, GSTM2, GSTM4, H3Y1, H3Y2, HS3ST6, IFT20, IL1A, IRAK2, JRK, KCNG1, KRT23, KRT7, MKRN2OS, NAGK, NECTIN4, NIPAL1, ODF4, PABPC3, PADI3,
PAQR7, PEX13, PHLDB3, PIM1, PLA2G2F, PLCD1, PLEKHN1, PM20D1, PPARG, PPM1N, PSCA, RALBP1, RNF223, S100P, SCNN1B, SDC1, SERINC2, SH3GLB2, SHISA5, SIGLEC5, SLC1A6, SLC2A6, SNCG, SNX31, SOWAHB,
SP6, SPINT1, SRC, SSH3, TAC3, TACSTD2, TBX2, TINAGL1, TMEM184A, TMEM40, TMEM97, TNFAIP2, TNFRSF21, TOP2B, TRAK1, TRIM24, UPK1A, UPK1B, UPK2, UPK3A, VGLL1, VSIG2, ZNF341, ZNF440, ZNF823
